Organism: Homo sapiens
Source: miEAA, KEGG mature (part 2 of 2)

microRNAs, continued:
hsa-miR-4734, hsa-miR-4735-3p, hsa-miR-4735-5p, hsa-miR-4736, hsa-miR-4738-3p, hsa-miR-4738-5p, hsa-miR-4739, hsa-miR-4740-5p, hsa-miR-4741, hsa-miR-4742-3p, hsa-miR-4742-5p, hsa-miR-4743-3p, hsa-miR-4744, hsa-miR-4745-5p, hsa-miR-4746-3p, hsa-miR-4747-3p, hsa-miR-4747-5p, hsa-miR-4749-3p, hsa-miR-4749-5p, hsa-miR-4750-3p, hsa-miR-4751, hsa-miR-4753-3p, hsa-miR-4753-5p, hsa-miR-4755-3p, hsa-miR-4755-5p,
hsa-miR-4756-3p, hsa-miR-4756-5p, hsa-miR-4757-3p, hsa-miR-4757-5p, hsa-miR-4758-3p, hsa-miR-4759, hsa-miR-4760-3p, hsa-miR-4761-3p, hsa-miR-4761-5p, hsa-miR-4762-3p, hsa-miR-4762-5p, hsa-miR-4763-3p, hsa-miR-4764-5p, hsa-miR-4766-5p, hsa-miR-4768-3p, hsa-miR-4768-5p, hsa-miR-4769-3p, hsa-miR-4769-5p, hsa-miR-4770, hsa-miR-4772-3p, hsa-miR-4772-5p, hsa-miR-4773, hsa-miR-4774-3p, hsa-miR-4774-5p, hsa-miR-4775,
hsa-miR-4776-3p, hsa-miR-4776-5p, hsa-miR-4777-5p, hsa-miR-4778-3p, hsa-miR-4778-5p, hsa-miR-4779, hsa-miR-4781-3p, hsa-miR-4781-5p, hsa-miR-4783-5p, hsa-miR-4784, hsa-miR-4786-3p, hsa-miR-4786-5p, hsa-miR-4789-3p, hsa-miR-4789-5p, hsa-miR-4790-3p, hsa-miR-4793-3p, hsa-miR-4793-5p, hsa-miR-4794, hsa-miR-4795-3p, hsa-miR-4795-5p, hsa-miR-4796-3p, hsa-miR-4797-5p, hsa-miR-4798-3p, hsa-miR-4799-3p, hsa-miR-4799-5p,
hsa-miR-4800-5p, hsa-miR-4801, hsa-miR-4802-3p, hsa-miR-4802-5p, hsa-miR-4803, hsa-miR-4804-3p, hsa-miR-4804-5p, hsa-miR-483-3p, hsa-miR-483-5p, hsa-miR-484, hsa-miR-485-3p, hsa-miR-485-5p, hsa-miR-486-3p, hsa-miR-486-5p, hsa-miR-487a-3p, hsa-miR-487b-3p, hsa-miR-488-3p, hsa-miR-488-5p, hsa-miR-489-3p, hsa-miR-490-3p, hsa-miR-490-5p, hsa-miR-491-3p, hsa-miR-491-5p, hsa-miR-492, hsa-miR-493-3p,
hsa-miR-493-5p, hsa-miR-494-3p, hsa-miR-495-3p, hsa-miR-495-5p, hsa-miR-496, hsa-miR-497-3p, hsa-miR-497-5p, hsa-miR-498-5p, hsa-miR-4999-5p, hsa-miR-499a-3p, hsa-miR-499a-5p, hsa-miR-499b-3p, hsa-miR-5000-3p, hsa-miR-5000-5p, hsa-miR-5001-3p, hsa-miR-5001-5p, hsa-miR-5002-5p, hsa-miR-5003-3p, hsa-miR-5003-5p, hsa-miR-5006-3p, hsa-miR-5006-5p, hsa-miR-5007-3p, hsa-miR-5007-5p, hsa-miR-5008-5p, hsa-miR-500a-3p,
hsa-miR-500a-5p, hsa-miR-500b-3p, hsa-miR-500b-5p, hsa-miR-501-5p, hsa-miR-5010-3p, hsa-miR-5010-5p, hsa-miR-5011-3p, hsa-miR-5011-5p, hsa-miR-502-5p, hsa-miR-503-3p, hsa-miR-503-5p, hsa-miR-504-3p, hsa-miR-504-5p, hsa-miR-505-3p, hsa-miR-506-3p, hsa-miR-506-5p, hsa-miR-507, hsa-miR-508-3p, hsa-miR-508-5p, hsa-miR-5088-5p, hsa-miR-5089-3p, hsa-miR-5089-5p, hsa-miR-509-3-5p, hsa-miR-509-5p, hsa-miR-5090,
hsa-miR-510-3p, hsa-miR-510-5p, hsa-miR-511-3p, hsa-miR-511-5p, hsa-miR-512-3p, hsa-miR-512-5p, hsa-miR-513a-3p, hsa-miR-513a-5p, hsa-miR-513b-5p, hsa-miR-513c-3p, hsa-miR-513c-5p, hsa-miR-514a-3p, hsa-miR-514a-5p, hsa-miR-514b-3p, hsa-miR-514b-5p, hsa-miR-515-3p, hsa-miR-515-5p, hsa-miR-516a-3p, hsa-miR-516b-3p, hsa-miR-516b-5p, hsa-miR-517-5p, hsa-miR-5187-5p, hsa-miR-5188, hsa-miR-5189-3p, hsa-miR-5189-5p,
hsa-miR-518a-3p, hsa-miR-518a-5p, hsa-miR-518b, hsa-miR-518c-3p, hsa-miR-518c-5p, hsa-miR-518d-3p, hsa-miR-518d-5p, hsa-miR-518e-5p, hsa-miR-518f-3p, hsa-miR-518f-5p, hsa-miR-5190, hsa-miR-5192, hsa-miR-5193, hsa-miR-5194, hsa-miR-5195-3p, hsa-miR-5195-5p, hsa-miR-5196-3p, hsa-miR-5196-5p, hsa-miR-5197-3p, hsa-miR-5197-5p, hsa-miR-519a-3p, hsa-miR-519a-5p, hsa-miR-519b-3p, hsa-miR-519b-5p, hsa-miR-519c-3p,
hsa-miR-519c-5p, hsa-miR-519d-3p, hsa-miR-519d-5p, hsa-miR-519e-3p, hsa-miR-519e-5p, hsa-miR-520a-3p, hsa-miR-520a-5p, hsa-miR-520b-3p, hsa-miR-520c-3p, hsa-miR-520c-5p, hsa-miR-520d-3p, hsa-miR-520d-5p, hsa-miR-520e-3p, hsa-miR-520f-3p, hsa-miR-520f-5p, hsa-miR-520g-3p, hsa-miR-520g-5p, hsa-miR-520h, hsa-miR-522-3p, hsa-miR-522-5p, hsa-miR-523-5p, hsa-miR-524-5p, hsa-miR-525-5p, hsa-miR-526a-5p, hsa-miR-526b-3p,
hsa-miR-526b-5p, hsa-miR-527, hsa-miR-532-3p, hsa-miR-539-3p, hsa-miR-539-5p, hsa-miR-541-3p, hsa-miR-541-5p, hsa-miR-542-3p, hsa-miR-542-5p, hsa-miR-543, hsa-miR-544a, hsa-miR-544b, hsa-miR-545-3p, hsa-miR-545-5p, hsa-miR-548a-3p, hsa-miR-548a-5p, hsa-miR-548aa, hsa-miR-548ab, hsa-miR-548ac, hsa-miR-548ad-5p, hsa-miR-548ae-3p, hsa-miR-548ae-5p, hsa-miR-548ag, hsa-miR-548ah-3p, hsa-miR-548ah-5p,
hsa-miR-548ai, hsa-miR-548aj-3p, hsa-miR-548aj-5p, hsa-miR-548ak, hsa-miR-548am-3p, hsa-miR-548am-5p, hsa-miR-548an, hsa-miR-548ap-3p, hsa-miR-548ap-5p, hsa-miR-548aq-3p, hsa-miR-548aq-5p, hsa-miR-548ar-3p, hsa-miR-548ar-5p, hsa-miR-548as-3p, hsa-miR-548as-5p, hsa-miR-548at-3p, hsa-miR-548at-5p, hsa-miR-548au-3p, hsa-miR-548au-5p, hsa-miR-548av-3p, hsa-miR-548av-5p, hsa-miR-548aw, hsa-miR-548ay-3p, hsa-miR-548ay-5p, hsa-miR-548az-3p,
hsa-miR-548az-5p, hsa-miR-548b-3p, hsa-miR-548b-5p, hsa-miR-548ba, hsa-miR-548bb-3p, hsa-miR-548bb-5p, hsa-miR-548c-3p, hsa-miR-548c-5p, hsa-miR-548d-3p, hsa-miR-548d-5p, hsa-miR-548e-3p, hsa-miR-548e-5p, hsa-miR-548f-3p, hsa-miR-548f-5p, hsa-miR-548g-3p, hsa-miR-548g-5p, hsa-miR-548h-3p, hsa-miR-548h-5p, hsa-miR-548i, hsa-miR-548j-3p, hsa-miR-548j-5p, hsa-miR-548k, hsa-miR-548l, hsa-miR-548m, hsa-miR-548n,
hsa-miR-548o-5p, hsa-miR-548p, hsa-miR-548q, hsa-miR-548s, hsa-miR-548t-3p, hsa-miR-548t-5p, hsa-miR-548u, hsa-miR-548v, hsa-miR-548w, hsa-miR-548x-3p, hsa-miR-548x-5p, hsa-miR-548y, hsa-miR-548z, hsa-miR-549a-3p, hsa-miR-550a-3p, hsa-miR-550b-2-5p, hsa-miR-551b-5p, hsa-miR-552-3p, hsa-miR-552-5p, hsa-miR-557, hsa-miR-5571-5p, hsa-miR-5572, hsa-miR-5579-3p, hsa-miR-558, hsa-miR-5580-3p,
hsa-miR-5580-5p, hsa-miR-5581-3p, hsa-miR-5581-5p, hsa-miR-5582-3p, hsa-miR-5582-5p, hsa-miR-5583-3p, hsa-miR-5584-5p, hsa-miR-5585-3p, hsa-miR-5586-3p, hsa-miR-5586-5p, hsa-miR-5587-3p, hsa-miR-5587-5p, hsa-miR-5588-3p, hsa-miR-5588-5p, hsa-miR-5589-3p, hsa-miR-5589-5p, hsa-miR-559, hsa-miR-5590-3p, hsa-miR-5590-5p, hsa-miR-5591-3p, hsa-miR-5591-5p, hsa-miR-561-5p, hsa-miR-562, hsa-miR-563, hsa-miR-564,
hsa-miR-567, hsa-miR-568, hsa-miR-5680, hsa-miR-5681a, hsa-miR-5682, hsa-miR-5683, hsa-miR-5684, hsa-miR-5685, hsa-miR-5688, hsa-miR-5689, hsa-miR-569, hsa-miR-5690, hsa-miR-5691, hsa-miR-5692a, hsa-miR-5692b, hsa-miR-5692c, hsa-miR-5693, hsa-miR-5694, hsa-miR-5695, hsa-miR-5696, hsa-miR-5697, hsa-miR-5698, hsa-miR-5699-3p, hsa-miR-5699-5p, hsa-miR-570-3p,
hsa-miR-570-5p, hsa-miR-5700, hsa-miR-5701, hsa-miR-5703, hsa-miR-571, hsa-miR-573, hsa-miR-574-3p, hsa-miR-574-5p, hsa-miR-575, hsa-miR-576-3p, hsa-miR-576-5p, hsa-miR-577, hsa-miR-5787, hsa-miR-579-3p, hsa-miR-580-3p, hsa-miR-580-5p, hsa-miR-581, hsa-miR-582-5p, hsa-miR-583, hsa-miR-584-3p, hsa-miR-584-5p, hsa-miR-585-3p, hsa-miR-585-5p, hsa-miR-586, hsa-miR-587,
hsa-miR-588, hsa-miR-589-3p, hsa-miR-590-3p, hsa-miR-591, hsa-miR-592, hsa-miR-593-3p, hsa-miR-595, hsa-miR-597-5p, hsa-miR-598-3p, hsa-miR-598-5p, hsa-miR-599, hsa-miR-600, hsa-miR-603, hsa-miR-605-3p, hsa-miR-605-5p, hsa-miR-6069, hsa-miR-607, hsa-miR-6072, hsa-miR-6074, hsa-miR-6076, hsa-miR-6077, hsa-miR-6078, hsa-miR-6079, hsa-miR-608, hsa-miR-6081,
hsa-miR-6084, hsa-miR-6085, hsa-miR-6086, hsa-miR-6088, hsa-miR-6089, hsa-miR-609, hsa-miR-6090, hsa-miR-611, hsa-miR-612, hsa-miR-6124, hsa-miR-6125, hsa-miR-6126, hsa-miR-6127, hsa-miR-6129, hsa-miR-613, hsa-miR-6130, hsa-miR-6131, hsa-miR-6132, hsa-miR-6133, hsa-miR-6134, hsa-miR-615-3p, hsa-miR-615-5p, hsa-miR-616-5p, hsa-miR-6165, hsa-miR-619-3p,
hsa-miR-619-5p, hsa-miR-620, hsa-miR-622, hsa-miR-624-3p, hsa-miR-624-5p, hsa-miR-625-3p, hsa-miR-625-5p, hsa-miR-627-3p, hsa-miR-628-5p, hsa-miR-629-3p, hsa-miR-629-5p, hsa-miR-630, hsa-miR-631, hsa-miR-632, hsa-miR-633, hsa-miR-634, hsa-miR-635, hsa-miR-636, hsa-miR-637, hsa-miR-638, hsa-miR-640, hsa-miR-641, hsa-miR-642a-3p, hsa-miR-642a-5p, hsa-miR-642b-3p,
hsa-miR-642b-5p, hsa-miR-646, hsa-miR-647, hsa-miR-648, hsa-miR-649, hsa-miR-6499-3p, hsa-miR-650, hsa-miR-6500-3p, hsa-miR-6501-3p, hsa-miR-6501-5p, hsa-miR-6502-3p, hsa-miR-6502-5p, hsa-miR-6503-3p, hsa-miR-6503-5p, hsa-miR-6504-3p, hsa-miR-6505-5p, hsa-miR-6506-5p, hsa-miR-6507-3p, hsa-miR-6507-5p, hsa-miR-6508-3p, hsa-miR-6508-5p, hsa-miR-6509-5p, hsa-miR-651-3p, hsa-miR-651-5p, hsa-miR-6510-3p,
hsa-miR-6510-5p, hsa-miR-6511a-5p, hsa-miR-6511b-5p, hsa-miR-6512-3p, hsa-miR-6512-5p, hsa-miR-6513-3p, hsa-miR-6513-5p, hsa-miR-6514-3p, hsa-miR-6514-5p, hsa-miR-6515-3p, hsa-miR-6515-5p, hsa-miR-6516-3p, hsa-miR-6516-5p, hsa-miR-652-3p, hsa-miR-653-5p, hsa-miR-654-3p, hsa-miR-654-5p, hsa-miR-655-3p, hsa-miR-655-5p, hsa-miR-656-3p, hsa-miR-657, hsa-miR-658, hsa-miR-659-3p, hsa-miR-659-5p, hsa-miR-660-3p,
hsa-miR-661, hsa-miR-663a, hsa-miR-663b, hsa-miR-664a-3p, hsa-miR-664a-5p, hsa-miR-664b-3p, hsa-miR-665, hsa-miR-668-3p, hsa-miR-670-3p, hsa-miR-670-5p, hsa-miR-671-5p, hsa-miR-6715a-3p, hsa-miR-6715b-3p, hsa-miR-6715b-5p, hsa-miR-6716-5p, hsa-miR-6717-5p, hsa-miR-6718-5p, hsa-miR-6720-5p, hsa-miR-6721-5p, hsa-miR-6722-3p, hsa-miR-6726-3p, hsa-miR-6726-5p, hsa-miR-6727-3p, hsa-miR-6727-5p, hsa-miR-6728-3p,
hsa-miR-6728-5p, hsa-miR-6729-3p, hsa-miR-6729-5p, hsa-miR-6730-5p, hsa-miR-6731-5p, hsa-miR-6732-3p, hsa-miR-6732-5p, hsa-miR-6733-3p, hsa-miR-6733-5p, hsa-miR-6734-3p, hsa-miR-6734-5p, hsa-miR-6735-5p, hsa-miR-6736-3p, hsa-miR-6736-5p, hsa-miR-6737-5p, hsa-miR-6738-3p, hsa-miR-6738-5p, hsa-miR-6739-3p, hsa-miR-6739-5p, hsa-miR-6740-5p, hsa-miR-6741-3p, hsa-miR-6742-3p, hsa-miR-6742-5p, hsa-miR-6743-5p, hsa-miR-6744-3p,
hsa-miR-6745, hsa-miR-6746-5p, hsa-miR-6747-3p, hsa-miR-6747-5p, hsa-miR-6748-3p, hsa-miR-6748-5p, hsa-miR-6749-3p, hsa-miR-675-3p, hsa-miR-6750-5p, hsa-miR-6751-3p, hsa-miR-6751-5p, hsa-miR-6752-3p, hsa-miR-6752-5p, hsa-miR-6753-3p, hsa-miR-6753-5p, hsa-miR-6754-3p, hsa-miR-6754-5p, hsa-miR-6755-5p, hsa-miR-6756-3p, hsa-miR-6756-5p, hsa-miR-6757-5p, hsa-miR-6758-3p, hsa-miR-6758-5p, hsa-miR-6759-5p, hsa-miR-676-5p,
hsa-miR-6760-3p, hsa-miR-6760-5p, hsa-miR-6762-3p, hsa-miR-6762-5p, hsa-miR-6763-3p, hsa-miR-6763-5p, hsa-miR-6764-3p, hsa-miR-6764-5p, hsa-miR-6765-3p, hsa-miR-6765-5p, hsa-miR-6766-5p, hsa-miR-6768-3p, hsa-miR-6768-5p, hsa-miR-6769a-5p, hsa-miR-6769b-3p, hsa-miR-6769b-5p, hsa-miR-6770-3p, hsa-miR-6770-5p, hsa-miR-6771-3p, hsa-miR-6771-5p, hsa-miR-6772-5p, hsa-miR-6773-3p, hsa-miR-6774-5p, hsa-miR-6775-5p, hsa-miR-6776-5p,
hsa-miR-6777-3p, hsa-miR-6777-5p, hsa-miR-6778-3p, hsa-miR-6778-5p, hsa-miR-6779-3p, hsa-miR-6779-5p, hsa-miR-6780a-3p, hsa-miR-6780a-5p, hsa-miR-6780b-5p, hsa-miR-6782-5p, hsa-miR-6783-3p, hsa-miR-6783-5p, hsa-miR-6784-3p, hsa-miR-6785-5p, hsa-miR-6786-3p, hsa-miR-6786-5p, hsa-miR-6787-3p, hsa-miR-6787-5p, hsa-miR-6788-5p, hsa-miR-6789-3p, hsa-miR-6789-5p, hsa-miR-6790-3p, hsa-miR-6791-3p, hsa-miR-6791-5p, hsa-miR-6792-3p,
hsa-miR-6792-5p, hsa-miR-6793-3p, hsa-miR-6793-5p, hsa-miR-6794-3p, hsa-miR-6794-5p, hsa-miR-6795-3p, hsa-miR-6795-5p, hsa-miR-6796-3p, hsa-miR-6796-5p, hsa-miR-6797-3p, hsa-miR-6797-5p, hsa-miR-6798-5p, hsa-miR-6799-3p, hsa-miR-6799-5p, hsa-miR-6800-3p, hsa-miR-6801-5p, hsa-miR-6802-3p, hsa-miR-6802-5p, hsa-miR-6803-5p, hsa-miR-6804-3p, hsa-miR-6804-5p, hsa-miR-6805-3p, hsa-miR-6806-5p, hsa-miR-6807-3p, hsa-miR-6807-5p,
hsa-miR-6808-3p, hsa-miR-6808-5p, hsa-miR-6809-3p, hsa-miR-6809-5p, hsa-miR-6810-5p, hsa-miR-6811-3p, hsa-miR-6811-5p, hsa-miR-6812-5p, hsa-miR-6813-5p, hsa-miR-6814-5p, hsa-miR-6815-5p, hsa-miR-6816-3p, hsa-miR-6817-3p, hsa-miR-6817-5p, hsa-miR-6818-3p, hsa-miR-6818-5p, hsa-miR-6819-3p, hsa-miR-6819-5p, hsa-miR-6820-3p, hsa-miR-6821-3p, hsa-miR-6821-5p, hsa-miR-6822-5p, hsa-miR-6823-3p, hsa-miR-6824-3p, hsa-miR-6824-5p,
hsa-miR-6825-5p, hsa-miR-6826-3p, hsa-miR-6826-5p, hsa-miR-6827-3p, hsa-miR-6827-5p, hsa-miR-6828-5p, hsa-miR-6829-3p, hsa-miR-6829-5p, hsa-miR-6830-3p, hsa-miR-6830-5p, hsa-miR-6831-5p, hsa-miR-6832-3p, hsa-miR-6832-5p, hsa-miR-6833-3p, hsa-miR-6833-5p, hsa-miR-6834-5p, hsa-miR-6835-3p, hsa-miR-6835-5p, hsa-miR-6836-3p, hsa-miR-6836-5p, hsa-miR-6837-3p, hsa-miR-6837-5p, hsa-miR-6838-3p, hsa-miR-6838-5p, hsa-miR-6839-3p,
hsa-miR-6840-3p, hsa-miR-6841-3p, hsa-miR-6842-3p, hsa-miR-6842-5p, hsa-miR-6843-3p, hsa-miR-6844, hsa-miR-6845-3p, hsa-miR-6845-5p, hsa-miR-6846-3p, hsa-miR-6846-5p, hsa-miR-6847-3p, hsa-miR-6847-5p, hsa-miR-6848-3p, hsa-miR-6848-5p, hsa-miR-6849-3p, hsa-miR-6851-5p, hsa-miR-6852-5p, hsa-miR-6853-3p, hsa-miR-6853-5p, hsa-miR-6855-3p, hsa-miR-6855-5p, hsa-miR-6856-5p, hsa-miR-6857-3p, hsa-miR-6857-5p, hsa-miR-6858-3p,
hsa-miR-6858-5p, hsa-miR-6859-3p, hsa-miR-6859-5p, hsa-miR-6860, hsa-miR-6861-3p, hsa-miR-6862-3p, hsa-miR-6862-5p, hsa-miR-6864-3p, hsa-miR-6865-5p, hsa-miR-6866-3p, hsa-miR-6866-5p, hsa-miR-6867-3p, hsa-miR-6867-5p, hsa-miR-6868-3p, hsa-miR-6869-5p, hsa-miR-6870-3p, hsa-miR-6870-5p, hsa-miR-6871-3p, hsa-miR-6871-5p, hsa-miR-6872-3p, hsa-miR-6873-3p, hsa-miR-6873-5p, hsa-miR-6874-5p, hsa-miR-6875-3p, hsa-miR-6875-5p,
hsa-miR-6876-5p, hsa-miR-6877-3p, hsa-miR-6877-5p, hsa-miR-6878-5p, hsa-miR-6879-3p, hsa-miR-6879-5p, hsa-miR-6880-5p, hsa-miR-6881-3p, hsa-miR-6881-5p, hsa-miR-6882-3p, hsa-miR-6882-5p, hsa-miR-6883-3p, hsa-miR-6883-5p, hsa-miR-6884-3p, hsa-miR-6884-5p, hsa-miR-6885-3p, hsa-miR-6887-3p, hsa-miR-6887-5p, hsa-miR-6888-3p, hsa-miR-6888-5p, hsa-miR-6889-3p, hsa-miR-6890-3p, hsa-miR-6890-5p, hsa-miR-6891-3p, hsa-miR-6891-5p,
hsa-miR-6892-3p, hsa-miR-6893-3p, hsa-miR-6893-5p, hsa-miR-6894-3p, hsa-miR-6894-5p, hsa-miR-6895-3p, hsa-miR-6895-5p, hsa-miR-7-1-3p, hsa-miR-7-2-3p, hsa-miR-7-5p, hsa-miR-708-3p, hsa-miR-708-5p, hsa-miR-7106-3p, hsa-miR-7106-5p, hsa-miR-7107-3p, hsa-miR-7107-5p, hsa-miR-7108-3p, hsa-miR-7109-3p, hsa-miR-7109-5p, hsa-miR-7110-3p, hsa-miR-7110-5p, hsa-miR-7111-3p, hsa-miR-7111-5p, hsa-miR-7112-3p, hsa-miR-7112-5p,
hsa-miR-7113-3p, hsa-miR-7113-5p, hsa-miR-7114-3p, hsa-miR-7114-5p, hsa-miR-7150, hsa-miR-7151-3p, hsa-miR-7151-5p, hsa-miR-7152-3p, hsa-miR-7152-5p, hsa-miR-7154-3p, hsa-miR-7154-5p, hsa-miR-7155-3p, hsa-miR-7155-5p, hsa-miR-7156-3p, hsa-miR-7156-5p, hsa-miR-7157-5p, hsa-miR-7158-3p, hsa-miR-7159-5p, hsa-miR-7160-3p, hsa-miR-7160-5p, hsa-miR-7161-3p, hsa-miR-7161-5p, hsa-miR-7162-3p, hsa-miR-7162-5p, hsa-miR-718,
hsa-miR-744-3p, hsa-miR-744-5p, hsa-miR-7515, hsa-miR-758-5p, hsa-miR-759, hsa-miR-760, hsa-miR-761, hsa-miR-762, hsa-miR-764, hsa-miR-765, hsa-miR-766-3p, hsa-miR-766-5p, hsa-miR-767-5p, hsa-miR-769-3p, hsa-miR-769-5p, hsa-miR-7702, hsa-miR-7703, hsa-miR-7704, hsa-miR-7705, hsa-miR-7843-3p, hsa-miR-7843-5p, hsa-miR-7845-5p, hsa-miR-7846-3p, hsa-miR-7847-3p, hsa-miR-7848-3p,
hsa-miR-7849-3p, hsa-miR-7850-5p, hsa-miR-7851-3p, hsa-miR-7852-3p, hsa-miR-7853-5p, hsa-miR-7854-3p, hsa-miR-7855-5p, hsa-miR-7856-5p, hsa-miR-7973, hsa-miR-7974, hsa-miR-7976, hsa-miR-7977, hsa-miR-7978, hsa-miR-802, hsa-miR-8053, hsa-miR-8054, hsa-miR-8055, hsa-miR-8056, hsa-miR-8059, hsa-miR-8060, hsa-miR-8062, hsa-miR-8063, hsa-miR-8064, hsa-miR-8065, hsa-miR-8067,
hsa-miR-8068, hsa-miR-8069, hsa-miR-8071, hsa-miR-8073, hsa-miR-8074, hsa-miR-8075, hsa-miR-8076, hsa-miR-8077, hsa-miR-8079, hsa-miR-8080, hsa-miR-8082, hsa-miR-8083, hsa-miR-8084, hsa-miR-8085, hsa-miR-8087, hsa-miR-8089, hsa-miR-8485, hsa-miR-873-3p, hsa-miR-873-5p, hsa-miR-874-3p, hsa-miR-874-5p, hsa-miR-875-3p, hsa-miR-875-5p, hsa-miR-876-5p, hsa-miR-877-3p,
hsa-miR-877-5p, hsa-miR-885-3p, hsa-miR-885-5p, hsa-miR-887-3p, hsa-miR-887-5p, hsa-miR-888-3p, hsa-miR-888-5p, hsa-miR-889-3p, hsa-miR-890, hsa-miR-891a-3p, hsa-miR-891a-5p, hsa-miR-891b, hsa-miR-892b, hsa-miR-892c-5p, hsa-miR-9-3p, hsa-miR-9-5p, hsa-miR-920, hsa-miR-922, hsa-miR-924, hsa-miR-92a-2-5p, hsa-miR-92a-3p, hsa-miR-92b-3p, hsa-miR-92b-5p, hsa-miR-93-3p, hsa-miR-93-5p,
hsa-miR-935, hsa-miR-936, hsa-miR-939-3p, hsa-miR-939-5p, hsa-miR-940, hsa-miR-942-3p, hsa-miR-942-5p, hsa-miR-943, hsa-miR-944, hsa-miR-95-5p, hsa-miR-9500, hsa-miR-96-3p, hsa-miR-96-5p, hsa-miR-98-3p, hsa-miR-98-5p, hsa-miR-99a-5p, hsa-miR-99b-5p

microRNA set: Ras signaling pathway
